GO term: MIM complex
Species: Aspergillus nidulans FGSC A4
Database: Gene Ontology annotations
Description: A protein complex located in the mitochondrial outer membrane that functions as an insertase, mediating the insertion of alpha-helical proteins from the cytosol into the outer membrane. Client proteins are usually single- and multi-span proteins that include components of the TOM complex.
Identifier: GO:0140595
Synonyms: mitochondrial outer import machinery
Parent terms: is a outer mitochondrial membrane protein complex
Aspect: cellular component
Evidence codes: IBA biological aspect of ancestor

Genes annotated directly (1):
- ANIA_02991 (uncharacterized protein): part of, IBA
